Organism: Rattus norvegicus
Source: miEAA, KEGG mature

microRNAs (24):
- rno-miR-1-3p
- rno-miR-101b-3p
- rno-miR-124-3p
- rno-miR-132-3p
- rno-miR-133a-3p
- rno-miR-139-5p
- rno-miR-17-5p
- rno-miR-181a-5p
- rno-miR-181c-5p
- rno-miR-203a-3p
- rno-miR-24-3p
- rno-miR-290
- rno-miR-29a-3p
- rno-miR-29b-3p
- rno-miR-29c-3p
- rno-miR-30c-1-3p
- rno-miR-338-3p
- rno-miR-34a-3p
- rno-miR-34a-5p
- rno-miR-350
- rno-miR-378a-3p
- rno-miR-378a-5p
- rno-miR-384-5p
- rno-miR-499-5p

microRNA set: Prion disease
